Organism: Homo sapiens
Source: Rat Genome Database disease ontology annotations
Evidence codes: IAGP association of genotype and phenotype

Genes annotated directly (1):
- SP7 (Sp7 transcription factor): IAGP from ClinVar; IAGP from OMIM; IAGP from ClinVar PMID:25741868; 1 more

Disease: osteogenesis imperfecta type 12
An osteogenesis imperfecta that has material basis in mutation in the SP7 gene on chromosome 12q13.
Identifier: DOID:0110348
Synonyms: OI12; OI, TYPE XII; Osteogenesis Imperfecta, Type XII
Parent terms: is a autosomal recessive disease; is a osteogenesis imperfecta
